Organism: Homo sapiens
Source: Harmonizome dataset CTD Gene-Disease Associations
Set type: disease
Association: gene-disease associations by manual literature curation
Measurement: association by literature curation

Genes (1):
HLP

Set: Hyperkeratosis lenticularis perstans
Hyperkeratosis lenticularis perstans (HLP), also known as Flegel disease, is a keratinization abnormality characterized by small, asymptomatic erythematous papules that leave characteristic punctate bleeding when they become detached. The lesions generally occur symmetrically along the top of the foot and on the legs, appearing more rarely on the arms, forearms, palms, and soles, and even on the oral mucosa. (Human Phenotype Ontology, HP_0007570)
Link: http://ctdbase.org/detail.go?type=disease&acc=MESH:C538377
